Organism: Drosophila melanogaster
Source: Alliance of Genome Resources curated wild-type expression

Genes expressed here (2):
- smid (smallminded): (adult stage, in situ reporter) PMID:8788252
- NaCP60E (Na channel protein 60E): (adult stage, immunohistochemistry) PMID:12488978

Structure: adult anterior dorsal mesothoracic nerve
The largest and anterior-most of the two dorsal mesothoracic nerves (Power, 1948; Court et al., 2020). It extends dorso-anteriorly from the ventral nerve cord and then dorso-laterally, bending around the anterior face of the anterior tergosternal muscles before splitting into branches that innervate the lateral muscles near the body wall, beneath the base of the wing (Power, 1948). It also sends a branch between the anterior tergosternal muscles (Power, 1948). As well as the coarse motor fibers, this nerve also carries fine sensory fibers from the wing (Power, 1948).
Identifier: FBbt:00004060
Synonyms: ADMN
Parent terms: is a mesothoracic nerve; part of adult mesothoracic segment; part of adult peripheral nervous system
